# hsa-miR-377

Organism: Homo sapiens
Source: Harmonizome dataset TargetScan Predicted Nonconserved microRNA Targets
Set type: microRNA
Association: target gene-microRNA associations predicted using nonconserved miRNA seed sequences
Measurement: association by computational motif search

microRNA 377. microRNAs (miRNAs) are short (20-24 nt) non-coding RNAs that are involved in post-transcriptional regulation of gene expression in multicellular organisms by affecting both the stability and translation of mRNAs. miRNAs are transcribed by RNA polymerase II as part of capped and polyadenylated primary transcripts (pri-miRNAs) that can be either protein-coding or non-coding. The primary transcript is cleaved by the Drosha ribonuclease III enzyme to produce an approximately 70-nt stem-loop precursor miRNA (pre-miRNA), which is further cleaved by the cytoplasmic Dicer ribonuclease to generate the mature miRNA and antisense miRNA star (miRNA*) products. The mature miRNA is incorporated into a RNA-induced silencing complex (RISC), which recognizes target mRNAs through imperfect base pairing with the miRNA and most commonly results in translational inhibition or destabilization of the target mRNA. The RefSeq represents the predicted microRNA stem-loop. [provided by RefSeq, Sep 2009] (NCBI Entrez Gene Database, 494326)

Genes (477):
SOD2, LAMA1, CLXN, SYCP2L, PTGS1, PDP1, BTG3, INSC, PRDM10, AGAP7P, GPSM3, INPP5E, CCDC68, RNMT, RXRG, KCTD2, NT5E, CCDC14, AGAP6, AGAP5, AGAP4, ZNF354A, TM6SF1, HMOX1, ZNF721,
AGAP11, ENPP6, RIN2, TRABD2A, TTLL7, TUBE1, FBXO4, MAT2B, GBP1, GREM2, RWDD2A, DYNLL2, MICU2, AGR2, HNRNPA2B1, ITSN2, ENPP4, NOD2, SAXO2, KCNV2, CEP20, ZNF626, AGAP1, APRG1, RGS2,
POMC, ARHGEF38, PRPF39, MCU, MGAM, KRTAP19-3, ESRP1, PCDH7, CDV3, MRPL20, HS3ST5, USP9X, LDB3, PUM2, SMIM3, SLC25A46, MRPL43, EHHADH, STAU2, ZNF639, HEMK1, TEX56P, KNG1, DNAJC24, TBL1Y,
NOS3, KLHL3, TMED2, GPR88, NOL8, ADAM18, SGTB, SNX8, UNC80, OCLN, KLHDC4, TSLIG3A, TOMM70, USP46, MYPN, ZNF682, VPS13C, ABCB5, XPOT, DLGAP1, HOXB4, PHACTR1, MAGOHB, WDR37, UBA3,
COMMD8, DCN, CSGALNACT2, PAQR3, GCNT4, VGF, MCF2, COQ7, PTPN3, SLC7A2, SCARA5, MAGEH1, SNRNP48, CLHC1, RPS6KA6, ANKRD6, EMC10, VAT1, OSBP2, MRPL57, ZCCHC17, LPL, IDS, ZNF80, LILRB2,
CCR6, MAGEB1, MXI1, INTS2, TBC1D24, ATP8B1, IL17RA, OPHN1, NCKAP1L, JKAMP, CARTPT, ATMIN, SCOC, ZNF230, GRM6, LIMK2, MITF, POLA1, GGACT, NLGN1, ZNF175, HTR2A, FLVCR1, G0S2, DAAM1,
TASL, SYNE4, NUDT16, ZNF543, RPN1, ASB4, BTBD9, TACR1, LIG4, CARF, MISO1, GRIA4, MSMO1, PIM3, FERRY3, CDC14A, TIMM8A, DARS2, CSTF3, KLC1, OTUB2, SLC43A1, POFUT1, OFD1, MYL6,
COL13A1, RLN2, IGSF9, PML, BLOC1S5, C1orf216, USP48, IL1RN, CDH13, SLITRK4, IKBKB, GAB3, SKIC3, PTPRT, HEATR5A, RALGPS1, TXLNB, AKTIP, SLC35D3, KCTD1, ERI2, NVL, BORCS7, ALDH9A1, KLHDC8A,
PLEK, SCD5, PCGF6, NDUFA12, LYSMD4, PCGF5, VPS13D, ANGEL2, ZNF670, MMP28, SERPINB8, CETN3, FZD6, RIGI, ZNF14, MDM2, SMIM14, HSBP1, MED4, ZNF254, CALHM4, HLF, PPP1R3C, BEAN1, CNOT6,
SLC41A3, CSF1, RFK, RBM33, SEMA3E, C6orf89, RO60, ARHGAP1, COL4A1, PLAUR, LYPD6B, HAT1, ARHGAP5, ATXN7L1, DCTN5, SARAF, NXT2, SDCBP, ZNF100, KCNJ3, LGSN, IQGAP2, MBD1, APLP2, RNF125,
RPE, MTX3, DTNBP1, IL33, CD24, STOM, ZNF277, ZNF563, GET4, SLC36A1, NAP1L1, SGCB, ALKAL1, IL18R1, INPP5D, CDCP1, MACROH2A1, MARCHF2, CCDC148, ZNF676, WFS1, PLEKHG4, NSD1, DUSP26, CEMP1,
UGT8, SEPTIN2, LAMP2, ADAMTS9, LYSMD3, IGDCC4, FLYWCH2, CRBN, CARMIL1, GOSR2, PNO1, CHDH, SPINT3, XRCC4, CNNM1, PGR, ELP3, CYP27B1, ANKRD10, PDE3A, ZNF554, RNF144B, ANKRD36B, STMN4, ZNF154,
GABRG1, PRKCA, ZNF197, CTTNBP2NL, TADA3, GLS, MAGEA11, PLPPR4, ASCL4, CDON, PEX3, USP37, NPY2R, MAGEB2, PTGES3, XPNPEP3, RNF10, ELK4, NRP2, SAE1, TIMM21, MASP1, CABLES2, ZNF566, MAPKAPK3,
CFAP65, ST8SIA4, LIN28B, FLRT3, IPMK, SH3BGRL2, CBX3, RPP30, COQ4, CLLU1, CBR4, ODF2, RPS27A, RBBP4, GARRE1, WASF1, UCMA, PHTF2, SETDB2, RGMA, CSF3, HIPK2, TRHDE, NUP58, KCNA4,
FBXL22, KIAA0586, ARHGAP21, SMIM13, PET117, PARN, APOOL, DENND5B, RTCA, PGM3, C6orf62, SLC6A19, FNBP1L, KCNU1, ZKSCAN8, LEPR, ZNF568, IL6ST, JAG1, IBTK, C1orf162, TSPYL6, ACSL4, CIAO1, PLXNA4,
MBP, C7orf57, SLC16A9, ATP2B4, LGI3, HORMAD2, SRSF11, ZNF407, NDE1, BIRC8, ADD2, ZNF621, PATE1, WDR59, CAP2, PWWP3B, CENPS, BCKDHB, PPP2R3B, TIA1, EIF4ENIF1, STAM2, RNASE11, ITPRID2, TRPC5OS,
ATF3, AGPS, CLDN16, CSE1L, ARHGEF28, HCFC2, RNASEH2B, BAGE5, CLCA2, RNF135, LHX9, SLK, ACOT13, LRPPRC, BAGE4, NNT, BET1L, OSBPL8, WT1, APOA5, BAZ2B, PRMT8, ZNF492, NXPH2, WFDC1,
RASEF, LOC100130357, CRISPLD1, DVL3, C5orf24, GON7, KBTBD12, LAMP3, ATP5MG, AGA, GSTCD, CAMKV, KIAA0930, SPECC1, ZFP28, HDAC8, NXPE3, KCNA2, PDGFRA, C21orf91, ZNF117, VPS13B, ACTR6, GASK1B, SAMSN1,
GRID2IP, ATP5ME, ZNF431, APPL1, ZNF225, BBS9, DTD1, EMP2, PTGES, PKP1, SLC4A7, DLC1, CTXN3, TBCCD1, MED9, XIRP1, TRIM36, MAP1LC3C, CEACAM1, NAA15, SVOP, SGK1, THSD4, RPS6KB1, SPTLC1,
STK38, ECRG4

Link: http://www.targetscan.org/cgi-bin/targetscan/vert_70/targetscan.cgi?mirg=hsa-miR-377
